GO term: NAD+ biosynthetic process
Species: Gallus gallus
Database: Gene Ontology annotations
Description: The chemical reactions and pathways resulting in the formation of nicotinamide adenine dinucleotide (NAD+), a coenzyme that interconverts with its reduced form, NADH, in many redox and catabolic reactions. NAD+ is derived from various sources including vitamin B3.
Identifier: GO:0009435
Synonyms: NAD (oxidized) biosynthesis; NAD (oxidized) biosynthetic process; NAD (reduced) biosynthesis; NAD (reduced) biosynthetic process; NAD anabolism; NAD biosynthesis
Parent terms: is a purine nucleotide biosynthetic process; is a nicotinamide nucleotide biosynthetic process; is a NAD+ metabolic process
Child terms with annotated genes: 'de novo' NAD+ biosynthetic process from L-tryptophan (7); NAD+ biosynthetic process via the salvage pathway (6)
Aspect: biological process
Evidence codes: IBA biological aspect of ancestor; IEA electronic annotation

Genes annotated directly (2):
- NAMPTP1 (nicotinamide phosphoribosyltransferase pseudogene 1): involved in, IEA; IBA
- QPRT (quinolinate phosphoribosyltransferase): involved in, IEA; IBA

Genes annotated directly: involved in, IEA (8):
NMNAT3, NMNAT2, NADSYN1, KYNU, ASPDH, NMNAT1, HAAO, NAPRT

Further genes annotated to more specific terms (5):
- AFMID (arylformamidase)
- IDO2 (indoleamine 2,3-dioxygenase 2)
- KMO (kynurenine 3-monooxygenase)
- NMRK2 (nicotinamide riboside kinase 2)
- PNP (purine nucleoside phosphorylase)
